# amelogenesis imperfecta type 3B

Organism: Homo sapiens
Source: GenCC gene-disease validity submissions

Genes (1):
- AMTN (amelotin): limited (autosomal dominant, Labcorp Genetics (formerly Invitae)) PMID:25715379 PMID:26620968; limited (autosomal dominant, PanelApp Australia) PMID:25715379 PMID:26620968

Identifier: MONDO:0021547
